C11ORF95 (zinc finger translocation associated)
Homo sapiens, ChEA3, GTEx co-expression library

Content: the 300 genes whose expression follows the factor's most closely across GTEx samples

Co-expressed genes (300):
ZBTB4, PRORP, BBS1, ARMCX1, SGCE, NLGN2, NFATC4, TRPC1, MIR100HG, ARHGEF17, ISLR, LTBP3, FBXL7, TTC28, PTMS, TSHZ3, TSPYL3, AKT3, TMEM200B, DTX3, TMEM8B, NDN, LRP3, CBX7, ARHGEF25,
ZNF471, DNM2, SPIN1, MPDZ, WFS1, TMEM102, NUMBL, ST6GALNAC6, PPP4C, SRPK1, FGD1, HECTD2, PPP1CA, DBN1, ZC3H12B, ZSCAN26, KIF7, PCDHB10, ARMCX4, LYPLA1, MGME1, ZDHHC12, PCDHB9, DCHS1, TNFSF12,
CAPZA1, ZNF454, ZDHHC15, FGFR1, BRMS1, LZTS2, CD27-AS1, KRABD4, TSHZ1, PRICKLE2, DUS2, ZNF512, CNRIP1, ZFP2, MAPK13, NPR2, TUT7, GFOD3P, GLIS2, TCF7L1, CBX6, PROSER1, SCAMP2, NBEAL2, AP1G1,
CHAF1A, CTDP1, PCDHB5, VAMP8, SH3BP1, CACNB3, BAZ1A, PBX1, RUSC2, LARP4B, CCND2-AS1, KCTD5, ZNF358, TCEAL1, LRCH2, EFEMP2, ZSCAN18, DEF6, POU6F1, ITGA9-AS1, FBXO17, SNCAIP, ORMDL2, EID1, ZNF280D,
PTBP3, MEIS2, EZH2, ADD1, ARF6, KLHDC1, DMWD, PCDHB12, GLT8D2, BAK1, NFIA, CD82, SIRT7, TBC1D2, RBFOX2, DPP3, CCNK, PCDHB14, VTI1A, PRDM11, TRAF3IP2-AS1, ARPC2, CC2D2A, SOBP, FAM66C,
MACROH2A1, SYDE1, ZNF135, FAM20B, LINC02102, MPHOSPH8, ZNF704, RERG, RHBDF2, REEP4, NUP50, ZBED8, NOD2, ROBO3, COP1, ADAMTS9-AS2, RAB34, BEND5, ZBTB7B, ZNF582-DT, GPRASP1, TIMP2, IL17RD, LIMK2, CACHD1,
DCUN1D4, ZNF781, ZNF835, ADAM33, ZFP28, CNOT11, TRO, TMEM154, PGAP2, RIPOR1, MAN1C1, DENND2D, ZMYND11, MIR497HG, PLEKHF2, PSEN1, PINLYP, KLF3-AS1, ATPAF2, IGFBP5, MRGPRF-AS1, NT5C3B, RFC2, ATP8B2, SH2D3A,
PCDHB7, UBALD2, ME3, FXYD6, RNF215, TET3, RIOK3, ZDHHC3, ZNF587B, PCNP, BNC2, VPS25, MXRA7, MPZL3, PCDHB15, RNF126, GSTM5, PCDHB6, SYTL4, RHOJ, FKBP7, EMILIN1, PSD4, ARL10, CYTH1,
LRFN3, DAPP1, E2F2, SOX12, DCTN5, WDR55, SLC35A2, LCA5, CDC42BPA, CHIC1, ATN1, LPAR4, KANK2, SSBP2, RPS6KB2, ATP11B, GLE1, STXBP2, ZNF296, PCYT1A, CZIB, ZNF660, PKD2, KLHL23, NR2F2,
FDFT1, SDC2, EFTUD2, CLSTN2, NR2F2-AS1, WASL, SSC5D, PHF2, ZDHHC17, TXNDC15, PYM1, WT1-AS, OSTF1, OLFML1, SYNGAP1, DIP2C, DTX2, CHFR, NLGN4X, SELENOM, PCDHGA2, TRMO, PDE7B, CD81, PCDHB18P,
GATAD2A, COL6A1, SYNGR2, SCARA3, TBC1D22A, CASC15, EBF4, CDK7, CTIF, CYB561D2, FAM110A, ATXN2, LRP6, PCDHGA5, UTP18, SPART, KLHL13, MAGI2-AS3, CCDC137, GLI2, ZNF391, N4BP1, DUBR, ACTMAP, ATG3,
SIX5, BMP2K, RAB11FIP3, RIMKLB, P3H3, TACC3, CSTF1, TGFA, ZNF727, ALYREF, CPSF3, TESK2, ARMCX2, ZNF251, CLN8, MARK2, TNRC18, JARID2, ATG4D, TEN1, GNB5, CASP2, F11R, CRTAP, ZNF214
